MED12
Homo sapiens, Harmonizome dataset NURSA Protein-Protein Interactions

mediator complex subunit 12. The initiation of transcription is controlled in part by a large protein assembly known as the preinitiation complex. A component of this preinitiation complex is a 1.2 MDa protein aggregate called Mediator. This Mediator component binds with a CDK8 subcomplex which contains the protein encoded by this gene, mediator complex subunit 12 (MED12), along with MED13, CDK8 kinase, and cyclin C. The CDK8 subcomplex modulates Mediator-polymerase II interactions and thereby regulates transcription initiation and reinitation rates. The MED12 protein is essential for activating CDK8 kinase. Defects in this gene cause X-linked Opitz-Kaveggia syndrome, also known as FG syndrome, and Lujan-Fryns syndrome. [provided by RefSeq, Aug 2009] (NCBI Entrez Gene Database, 9968)

Link: http://www.ncbi.nlm.nih.gov/gene/9968
Set type: interacting protein
Association: protein-protein associations by co-occurrence of proteins in complexes recovered using IP-MS
Measurement: protein complex by immuno-precipitation followed by mass spectrometry

Genes (8):
- MED4 (mediator complex subunit 4)
- MED23 (mediator complex subunit 23)
- MED24 (mediator complex subunit 24)
- MED13 (mediator complex subunit 13)
- MED15 (mediator complex subunit 15)
- MED17 (mediator complex subunit 17)
- MED30 (mediator complex subunit 30)
- MED14 (mediator complex subunit 14)
